# Dendritic Cell Bone Marrow Mouse

Organism: Mus musculus
Source: Enrichr library CellMarker 2024
Set type: marker genes of a cell type
Resource: http://bio-bigdata.hrbmu.edu.cn/CellMarker/

Genes (18):
Cebpa, Nfe2, Cd83, Cd86, Irf8, Stat3, Xcr1, Sox4, Chd3, Foxp1, Etv6, Fscn1, Cd74, Ifit1, Ccr7, Cst3, Elf1, Id2
